GO term: response to tetrachloromethane
Species: Homo sapiens
Database: Gene Ontology annotations
Description: Any process that results in a change in state or activity of a cell or an organism (in terms of movement, secretion, enzyme production, gene expression, etc.) as a result of a tetrachloromethane stimulus.
Identifier: GO:1904772
Synonyms: response to carbon tetrachloride; response to CCL4
Parent terms: is a response to chemical
Aspect: biological process
Evidence codes: IEA electronic annotation

Genes annotated directly (2):
- CPT1A (carnitine palmitoyltransferase 1A): involved in, IEA
- IGF2R (insulin like growth factor 2 receptor): involved in, IEA
